Organism: Homo sapiens
Source: Human Phenotype Ontology gene annotations

Genes with this phenotype in their diseases (2):
- GALC (galactosylceramidase): Late-infantile/juvenile Krabbe disease (ORPHA:206443, very frequent); Adult Krabbe disease (ORPHA:206448, very frequent); Infantile Krabbe disease (ORPHA:206436, very frequent); 1 more
- PSAP (prosaposin): Infantile Krabbe disease (ORPHA:206436, very frequent)

Phenotype: Reduced tissue galactocerebrosidase activity
Concentration or activity of galactocerebrosidase (EC 3.2.1.46) below the lower limit of normal. This enzyme can be measured in multiple tissues including leukocytes and cultured fibroblasts.
Identifier: HP:0034322
Parent terms: is a Abnormal tissue enzyme concentration or activity
